microRNA set: collagen biosynthetic process
Species: Homo sapiens
Database: miEAA, miRPathDB GO Biological process mature

microRNAs (13):
- hsa-miR-106a-5p
- hsa-miR-133a-3p
- hsa-miR-133b
- hsa-miR-149-5p
- hsa-miR-18a-5p
- hsa-miR-200b-3p
- hsa-miR-200c-3p
- hsa-miR-29a-3p
- hsa-miR-29b-1-5p
- hsa-miR-29b-3p
- hsa-miR-29c-3p
- hsa-miR-429
- hsa-miR-9-5p
